Organism: Homo sapiens
Source: Enrichr library Virus-Host PPI P-HIPSTer 2020
Set type: human proteins that interact, or are predicted to interact, with a virus or viral protein
Resource: http://phipster.org/

Genes (22):
ABL1, APP, CDC23, CDK2, CHERP, CSNK2A1, CTNNB1, ESR1, GRB2, HSP90AB1, MSN, SFN, SRC, STAT1, UBC, UBD, YWHAB, YWHAE, YWHAG, YWHAH, YWHAQ, YWHAZ

Gene set: Human adenovirus 11+34 DNA binding protein (gene: E2A)
